# Lyl1 (lymphoblastomic leukemia 1)

Organism: Mus musculus
Source: TFLink, small-scale evidence

Targets (2):
- Kcnh2 (potassium voltage-gated channel, subfamily H (eag-related), member 2): inferred by curator [TRRUST]; PMID 29087512, 21536859
- Erg (ETS transcription factor): chromatin immunoprecipitation assay, inferred by curator [GTRD, TRRUST]; PMID 27924024, 29087512, 21536859
